GO term: intracellular receptor signaling pathway
Species: Rattus norvegicus
Database: Gene Ontology annotations
Description: The series of molecular signals initiated by a ligand binding to a receptor located within a cell.
Identifier: GO:0030522
Synonyms: intracellular receptor mediated signaling pathway; intracellular receptor-mediated signaling pathway; intracellular receptor-mediated signalling pathway
Parent terms: is a intracellular signal transduction
Child terms with annotated genes: cytoplasmic pattern recognition receptor signaling pathway (71); nuclear receptor-mediated signaling pathway (97)
Aspect: biological process
Evidence codes: IBA biological aspect of ancestor; IEA electronic annotation; IMP mutant phenotype; ISO sequence orthology; ISS sequence or structural similarity

Genes annotated directly (7):
- Flt1 (Fms related receptor tyrosine kinase 1): involved in, IMP PMID:16086034
- Stat3 (signal transducer and activator of transcription 3): involved in, IEA; ISO
- Ar (androgen receptor): involved in, ISS; ISO
- Epg5 (ectopic P-granules 5 autophagy tethering factor): acts upstream of or within, ISO
- Nr1h3 (nuclear receptor subfamily 1, group H, member 3): involved in, IBA; IEA
- Rora (RAR-related orphan receptor A): involved in, ISO
- Nr1h2 (nuclear receptor subfamily 1, group H, member 2): involved in, IBA; IEA

Genes annotated directly: involved in, IEA (24):
Ahrr, Arnt, Esr1, Esr2, Esrra, Esrrb, Hnf4a, Nr2c1, Nr2c2, Nr2e3, Nr2f1, Nr2f2, Nr2f6, Nr4a1, Nr4a2, Nr4a3, Nr5a1, Nr5a2, Nr6a1, Pou5f1, Ppard, Rorb, Rorc, Srebf1

Genes annotated directly: involved in, IBA (9):
- Nr1i3 (nuclear receptor subfamily 1, group I, member 3)
- Nr1h4 (nuclear receptor subfamily 1, group H, member 4)
- Pparg (peroxisome proliferator-activated receptor gamma)
- Ppara (peroxisome proliferator activated receptor alpha)
- Nr1d2 (nuclear receptor subfamily 1, group D, member 2)
- Nr1i2 (nuclear receptor subfamily 1, group I, member 2)
- Vdr (vitamin D receptor)
- Nr1h5 (nuclear receptor subfamily 1, group H, member 5)
- Nr1d1 (nuclear receptor subfamily 1, group D, member 1)

Further genes annotated to more specific terms (154):
Abhd2, Actn4, Ahr, Aldh1a2, Aloxe3, Alpk1, Andpro, Armh3, Arv1, Becn1, C13h1orf116, Calcoco1, Carm1, Ccdc62, Ccdc92, Cd86, Cgas, Clpb, Crem, Crkl, Cst11, Cyp26a1, Cyp26b1, Daxx, Ddx17,
Ddx3x, Ddx41, Ddx5, Defa3, Dhx58, Dnaja1, Elp6, Errfi1, Esrrg, Fam120b, Fkbp4, Gkn2, Gper1, Gprin3, Greb1l, Havcr2, Hdac2, Hmga1, Ifih1, Inava, Ipo5, Irak1, Irak4, Irf1, Irf2,
Irf3, Irf5, Irf7, Irgm, Jak2, Kcnj8, Kdm3a, Kdm4c, Klf9, Lacc1, Lgals9, Lsm14a, Mavs, Med1, Myd88, Ncoa1, Ncoa3, Nedd4, Nfkbia, Nkx3-1, Nlrp1a, Nlrp3, Nlrp6, Nod1, Nod2,
Nos2, Nr3c1, Nr3c2, Oas1a, Oas3, Olr59, Otulin, Padi2, Paqr8, Park7, Pde3a, Pdk3, Pgr, Phb1, Phb2, Pias2, Pik3ap1, Pim1, Pla2g10, Pml, Pou4f2, Ppargc1b, Psmc3ip, Ptf1a, Ptges3,
Pycard, Rara, Rarb, Rarg, Rbfox2, Rela, Rftn1, Rhoa, Rhot1, Rhoxf13, Rig1, Ripk2, Rnf135, Rnf170, Rnf34, Rwdd1, Rxra, Rxrb, Rxrg, Safb, Scgb2a1, Scimp, Snw1, Src, Sting1,
Taf7, Tbk1, Tbx1, Thra, Thrb, Ticam1, Tifa, Tlr3, Tlr7, Tlr8, Tlr9, Tmf1, Tnf, Tnip2, Traf3ip3, Traf6, Trerf1, Trim25, Trip4, Ube3a, Ubr5, Unc93b1, Washc4, Wbp2, Xiap,
Ywhae, Ywhah, Zdhhc7, Zmiz1
